Organism: Homo sapiens
Source: miEAA, GO Annotations indirect mature

microRNAs (65):
- hsa-miR-6090
- hsa-miR-4784
- hsa-miR-1908-5p
- hsa-miR-16-5p
- hsa-miR-1237-5p
- hsa-miR-6838-5p
- hsa-miR-3960
- hsa-miR-1-3p
- hsa-miR-1343-5p
- hsa-miR-424-5p
- hsa-miR-211-5p
- hsa-miR-138-5p
- hsa-miR-30b-5p
- hsa-miR-939-5p
- hsa-miR-6787-5p
- hsa-miR-4697-5p
- hsa-miR-4530
- hsa-miR-15a-5p
- hsa-miR-922
- hsa-miR-3150b-3p
- hsa-miR-103a-3p
- hsa-miR-92b-5p
- hsa-miR-6816-5p
- hsa-miR-2467-3p
- hsa-miR-30e-5p
- hsa-miR-6777-5p
- hsa-miR-6889-5p
- hsa-miR-6873-5p
- hsa-miR-3196
- hsa-miR-3180-3p
- hsa-miR-8072
- hsa-miR-4749-5p
- hsa-miR-218-5p
- hsa-miR-107
- hsa-miR-4706
- hsa-miR-663a
- hsa-miR-3937
- hsa-miR-935
- hsa-miR-6875-5p
- hsa-miR-4488
- hsa-miR-4328
- hsa-miR-15b-5p
- hsa-miR-455-3p
- hsa-miR-877-3p
- hsa-miR-625-5p
- hsa-miR-92b-3p
- hsa-miR-195-5p
- hsa-miR-204-5p
- hsa-miR-30a-5p
- hsa-miR-148b-3p
- hsa-miR-583
- hsa-miR-30c-5p
- hsa-miR-324-5p
- hsa-miR-30d-5p
- hsa-miR-3126-5p
- hsa-miR-188-5p
- hsa-miR-3180
- hsa-miR-6516-5p
- hsa-miR-6832-3p
- hsa-miR-548e-5p
- hsa-miR-6866-3p
- hsa-miR-6772-5p
- hsa-miR-124-3p
- hsa-miR-497-5p
- hsa-miR-222-3p

microRNA set: G protein-coupled adenosine receptor signaling pathway (GO:0001973)
